Kinase: NEK7 (NIMA related kinase 7)
Species: Homo sapiens
Database: KEA3, PhosphoSitePlus 2021 library
Content: substrates from PhosphoSitePlus

Substrates (3):
- TERF1 (telomeric repeat binding factor 1)
- KIF11 (kinesin family member 11)
- KIF14 (kinesin family member 14)
